GOBP_POSITIVE_REGULATION_OF_CATABOLIC_PROCESS
Mus musculus, MSigDB 2026.2.Mm, GO biological process

positive regulation of catabolic process

Exact source: GO:0009896

Members (593):
Abca2, Abcd1, Abcd2, Abhd5, Acsl5, Actn3, Adam8, Adam9, Adcy10, Adipoq, Adipor1, Adora1, Adra1b, Adra2a, Adrb2, Adrb3, Agbl4, Ager, Ago2, Ago3, Agtpbp1, Akt1, Akt2, Alkbh5, Ambra1,
Amer1, Ang, Angptl3, Apc, Apoa2, Apoa4, Apoa5, Apoc2, Apoe, Apoh, App, Arnt, Asb11, Asb5, Asb9, Atf6, Atg101, Atg13, Atg16l1, Atg2a, Atg4b, Atg5, Atg7, Atm, Atp5if1,
Atxn3, Aurka, Axin1, Axin2, Bag2, Bag3, Bag6, Bax, Bbs7, Bcap29, Bcap31, Bcl2l11, Becn1, Bid, Bnip3, Bnip3l, Btg2, Btrc, C4bp, C9orf72, Calcoco2, Camkk2, Caprin1, Casp3, Cav1,
Cbfa2t3, Cblb, Ccdc22, Ccdc6, Ccny, Cd81, Cdc20, Cdc20b, Cdc37, Cdk1, Cdk16, Cdk5rap3, Celf1, Cers1, Chek2, Chfr, CK137956, Clec16a, Clstn3, Clu, Cnot1, Cnot2, Cnot3, Cnot4, Cnot6,
Cnot6l, Cnot7, Cnot8, Cnot9, Cop1, Cpeb3, Cpt1a, Crebrf, Csde1, Csnk1a1, Csnk1d, Csnk1e, Csnk2a1, Ctsc, Cul1, Cul4a, Cul4b, Dab2, Dab2ip, Dact1, Daglb, Dapk1, Dcaf1, Dcaf12, Dcn,
Dcp1a, Dcp1b, Dcp2, Dcps, Dda1, Ddb1, Ddit3, Ddrgk1, Dele1, Depdc5, Deptor, Det1, Dhrsx, Dhx36, Dhx9, Dis3l2, Disc1, Dnajb2, Dnd1, Dtl, Dtx3l, Dvl1, Dxo, Ecscr, Egf,
Egln2, Eif2ak1, Eif4enif1, Elapor1, Elavl1, Endog, Enpp7, Epha4, Epm2a, Esrrb, Ezr, Fabp1, Faf1, Fbxl5, Fbxo11, Fbxo22, Fbxo7, Fbxw7, Fbxw8, Fgf21, Flcn, Fmr1, Foxo1, Foxo3, Fto,
Fxr1, Fxr2, Fyco1, Fzr1, Gabarap, Gapdhs, Gata5, Gba1, Gck, Gclc, Gga1, Gga3, Gigyf2, Git1, Gja1, Gnai3, Gpc3, Gpd1, Gpld1, Gpsm1, Grsf1, Gsk3a, Gsk3b, Gtpbp1, Gtsf1,
Hamp, Hamp2, Hdac6, Helz, Herpud1, Hif1a, Hk2, Hmgb1, Hmox1, Hnf4a, Hnrnpd, Hnrnpu, Hpse, Hsf1, Hsp90aa1, Hspa1a, Hspa1b, Hspa5, Hspb8, Hspbp1, Htr2a, Htt, Huwe1, Idua, Ier3,
Ifnb1, Ifng, Igf1, Igf2bp1, Igfbp3, Igtp, Ikbkg, Il1b, Il33, Il4, Il6, Ins1, Ins2, Insr, Irgm1, Irgm2, Irgq, Irs1, Irs2, Itch, Jak2, Kat5, Kcne2, Kdr, Khnyn,
Khsrp, Klhl40, L3mbtl3, Laptm5, Larp1, Ldlr, Lin28b, Lpcat1, Lrp1, Lrrk2, Lrsam1, Lsm1, Map2k1, Map3k7, Mapk15, Mapk3, Mapk8, Mapk9, Marchf2, Mdm2, Mefv, Mettl14, Mettl16, Mettl3, Mex3d,
Mid2, Mir144, Mir196a-1, Mir196a-2, Mir196b, Mir451a, Mir451b, Mir7578, Mlh1, Mlst8, Mlxipl, Moap1, Mov10, Msn, Mtdh, Mtln, Mtor, Mul1, Myc, Mylip, Nanos1, Nanos2, Nanos3, Ndfip1, Ndufa13,
Nedd4, Nedd4l, Neurl3, Nkd1, Nkd2, Nnt, Noct, Nod1, Nod2, Nop53, Nprl3, Nrdc, Nsf, Nub1, Nupr1, Nynrin, Oaz1, Oaz2, Oaz3, Obp2a, Oma1, Optn, Ormdl3, Osbpl7, P2rx7,
Pabir1, Pabir2, Pabpc1, Pabpn1, Pabpn1l, Pacsin3, Pafah1b2, Paip1, Pan2, Pan3, Paqr3, Parn, Patl1, Patl2, Pcsk9, Pde12, Pfkfb1, Phka1, Phkb, Phkg2, Pias1, Pias4, Pik3c2a, Pim2, Pink1,
Pip4k2a, Pip4k2b, Pip4k2c, Piwil1, Piwil2, Piwil4, Pla2g5, Pla2g6, Plekhf1, Plekhn1, Plin3, Plin5, Plk1, Plk2, Plk3, Pnldc1, Pnpla2, Pnpla5, Pnpt1, Ppef1, Ppp2ca, Ppp2r3a, Prickle1, Prkaa1, Prkaa2,
Prkaca, Prkcd, Prkce, Prkd1, Prkn, Prr5l, Prxl2c, Psen1, Psen2, Psmd10, Pten, Ptk2, Ptk2b, Ptpn1, Pttg1ip, Pum1, Qki, Rab12, Rab37, Rab3gap1, Rab3gap2, Rab7, Rack1, Rad23a, Ralb,
Rb1cc1, Rbm24, Rbm33, Rbx1, Rc3h1, Rc3h2, Rchy1, Rdx, Rgma, Rgn, Rhbdd1, Rhbdd3, Rida, Rilp, Ripk2, Rnf139, Rnf152, Rnf180, Rnf185, Rnf31, Rnf40, Rnf41, Rnft1, Rnft2, Rock1,
Rock2, Rpgr, Rps6kb1, Rptor, Rufy4, Samd4, Samd4b, Scoc, Sct, Sctr, Sec22b, Senp1, Sesn1, Sesn2, Sesn3, Set, Setd2, Sgsm3, Sgta, Sh3bp4, Sh3d19, Sh3glb1, Sh3rf2, Sik2, Sirt1,
Sirt2, Sirt6, Slc25a4, Slc25a5, Slc35d3, Slc4a4, Smcr8, Smo, Smurf1, Snca, Snf8, Snx1, Snx18, Snx30, Snx33, Snx4, Snx7, Snx9, Socs4, Socs5, Sorl1, Sox17, Sox9, Sptlc1, Sptlc2,
Sqstm1, Src, Stat3, Sting1, Stk11, Stk38l, Stub1, Stx5a, Sumo1, Sumo2, Sumo3, Supt5, Supv3l1, Svip, Syk, Syncrip, Tardbp, Tbk1, Tent4a, Tent4b, Tfeb, Tgfb1i1, Ticam1, Tiparp, Tlr2,
Tlr9, Tmem259, Tmem59, Tmem67, Tmtc3, Tmx1, Tnf, Tnfaip3, Tnfrsf1b, Tnfsf12, Tnrc6a, Tnrc6b, Tnrc6c, Tob1, Tom1, Tomm7, Tpcn1, Traf7, Trem2, Trf, Trib1, Trib2, Trib3, Trim13, Trim21,
Trim23, Trim27, Trim30a, Trim32, Trim65, Trim67, Trim71, Trim8, Trp53inp1, Tsc1, Tsc2, Ttc5, Tut1, Tut4, Tut7, Twist1, Ube2a, Ube2v2, Ubqln1, Ubqln2, Ubr3, Ubr4, Ubxn2a, Uchl1, Ufl1,
Ulk1, Upf1, Usp13, Usp20, Usp33, Usp5, Usp7, Vcp, Vdac1, Vgll4, Vip, Vps11, Vps13d, Vps28, Vps35, Vsir, Wac, Wdr24, Wdr45, Wipi1, Wnt5a, Xbp1, Ybx1, Ythdf1, Ythdf2,
Ythdf3, Zbtb20, Zc3h12a, Zc3h12b, Zc3h12c, Zc3h12d, Zc3h18, Zc3hav1, Zdhhc19, Zer1, Zfand2a, Zfp36, Zfp36l1, Zfp36l2, Zfp36l3, Zp3r, Zswim8, Zyg11b
